# GATAD2B (GATA zinc finger domain containing 2B)

Organism: Homo sapiens
Source: ChEA3 tissue library, colon
Content: genes co-expressed with the factor in samples of this tissue

Co-expressed genes (300):
CBL, SCAF4, RFX7, JARID2, SNX27, CREBBP, GRK3, ATXN7, CCDC88A, KMT2A, ZNF609, EP300, WNK1, HIVEP3, TET2, ARID1A, ATXN2, PIP4K2A, RPRD2, GIT2, HIVEP1, SIN3A, PRRC2C, PHF21A, SNX29,
RNF111, NCOA3, DOCK10, DSE, ELK4, PHF12, CLASP1, ZNF134, OCLM, SERPINB9, IKZF4, CEP170, PLEKHM3, SRCAP, NUP214, R3HDM1, SLC12A6, TRERF1, SPDYE21, PHACTR1, POGZ, HIVEP2, RNF24, TTYH2, TANC2,
KANSL1, SPDYE2, FBXO42, BRD4, DRC2, SETD5, CNOT4, SSH1, CIITA, NAV1, RUBCN, PDLIM1P4, ZKSCAN8, TAF3, ZFHX2, MTCYBP3, KMT2D, AFF3, RBPJ, SEC24B, ZEB2, DENND5A, ZNF641, SPEN, USP36,
ASAP1, ATP8B4, NDE1, ARHGEF6, CRLF3, NFAT5, ZNF652, KAT6B, BACH2, LY9, NCOA6, ZC3H13, MLLT10, ADGRE4P, TENM4, CREB5, PAK2, BCORL1, PGAM1P7, PHF8, ASXL2, LATS1, C9orf72, EP400, FGD2,
TLR6, CYSLTR2, GPR132, TMPPE, SSH2, RPGRIP1, CNGA4, GID4, ITPRIPL1, SLC6A16, ERC1, GAB3, ZNF516, TNRC6B, TNRC6C, ZNF331, INPP5F, TBL1X, HIPK2, TET3, PDE4A, MTRNR2L6, VCAN, ITGA4, CD33,
ARSB, LRRC8C, RUNX3, YLPM1, SETD1B, ELMO1, MECP2, MTCL2, CASP2, UBE2R2, DISC1, SCIMP, MCC, TNRC6A, UBASH3B, LDLRAD4, POM121C, FCER1A, FOXJ2, CD1C, MAP3K12, CCL22, CYRIA, ZFHX4, SRRM1,
AR, ATF7IP, NFIC, MOB3A, CASS4, MTRNR2L8, SLC24A1, MTX3, CAP2P1, SLC35B4, KDM6B, MOSPD2, PSTPIP2, SLC25A44, FCGR2C, C18orf54, QSER1, STX2, FAM193A, PLCD4, DENND4A, CD300LB, KCTD9P1, NCKAP1L, USF3,
AOC2, TSSC2, GPR183, MS4A14, PRDM2, ZNF532, NOTCH2, ZNF415P1, HELZ, KLF3P1, OPN1SW, EPG5, IL10RA, HEATR6, ANKRD44, NPIPB9, RP11-460E7.8, MPEG1, C10orf53, PCYOX1L, SUFU, CLEC7A, CCDC39, REL, TBC1D9,
DNAAF9, CLEC4F, WDR26, CH17-8C20.5, BPTF, KLHL33, FLT3, RP11-848G14.5, CRLF2, LTB4R, KAT6A, KLF7, ABCC1, WDFY4, ZFC3H1, AAK1, GAB2, FCHSD2, RP11-153M7.3, SIGLEC10, DNAJC19P5, PSMD8P1, MRTFA, TAB2, PRMT2IP,
PHACTR2P1, BCL6, BEST1, ARRDC5, ICOSLG, RP11-274B21.1, DOCK11, CEP85L, RASGEF1B, MTF1, FBXL20, HYCC1, NR4A3, ZNF366, OR7E94P, FIGN, TVP23A, SETD2, LIX1L, MRTFB, RP13-228J13.8, EYA3, SLC16A7, PABPC1, RBM33,
RPL32P1, FBXO11, HRK, ANKRD11, SLC24A4, LYST, KDM2B, GABRP, HLA-DQA1, ZNF117, ZNF385A, DCDC1, MED12, SYNJ1, TMOD2, BTN2A2, AC013264.1, MAPK1IP1L, KLF12, RP11-468E2.4, PACS1, NONOP2, DOCK2, NR3C1, LRRFIP1,
NANOGP4, FCHO1, CARD8, GGA2, CD72, RP11-456P18.2, MICB, MTRNR2L11, BICRAL, RP11-168A11.4, OR4A14P, ATF7, OR52J1P, SRGAP1, BTLA, CRTC3, TASL, RIC3, CD101, POLR2A, FGF5, SPC25, KATNAL1, NAV3, MED1
